LINC02293
Homo sapiens, Enrichr library lncHUB lncRNA Co-Expression

Set type: genes whose expression correlates most with the named gene across public RNA-seq samples
Resource: https://amp.pharm.mssm.edu/lnchub/

Genes (100):
OLIG2, PEA15, MKRN3, ASIC4, ASIC1, PLPPR1, PCDHGC3, GRIK4, PCDHGB4, NRXN2, SCHIP1, SALL3, FSD1, CDH20, GPR45, PCDHGA10, GRID2, CTNND2, KLRC2, TCF12, PCDHGB7, QKI, PCDHGA1, NCAM1, PCDHGA4,
PCDHGA3, PCDHGB5, GALNT13, PCDHGB3, PURG, OLIG1, TRIM9, THRA, ZEB1, APBA2, CLIP3, CSMD2, PCDHGA11, DSCAML1, KIF21B, PCDHGA7, TTYH1, DSCAM, MTSS2, ZNF711, GRIA3, MARCKS, RFTN2, FXYD6, DISP3,
FAM181B, SHD, KIF1B, SHISA7, GPM6B, GRIA4, NOVA1, PCDHGB2, ACAP3, PCDHGC4, CRMP1, CACNG7, KLRC3, NLGN2, PCDHGA2, GDAP1L1, MIR9-1HG, SOX8, PCDHGA9, DCLK2, GPM6A, PHYHIPL, CADM4, PCDH15, ADGRL3,
PCDHGA6, RAP2A, KCND2, GPR173, LHFPL4, CLASP2, PCDHGA5, SCN1A, FYN, CASTOR3P, SCD5, BCAN, DPYSL4, NKAIN4, DLL3, SYT11, APC2, PCDHGB6, PCDHGC5, C2orf80, PCDHGB1, PCDHGA8, PCDHGA12, ATAT1, MAP2
